# effect of IMQ

Organism: Homo sapiens
Source: Enrichr library Enrichr Users Contributed Lists 2020
Set type: gene lists contributed by users
Resource: https://maayanlab.cloud/Enrichr

Genes (664):
ARL11, ERAP1, PPM1H, PARP10, SLC25A22, HEXA, PMAIP1, PPP4R4, TGFBI, MET, HGSNAT, ANKRD33B, LGALS9C, DHRS9, WDR45, PPP1R3D, F7, XYLT1, NMI, FCRLB, SELP, UBE2L6, DHRS13, SP140L, NFAM1,
CD33, GBP5, CD200R1L, APLN, RND1, TBX15, SYCP2, SLC16A1, SRGN, BEND4, HDC, IL1B, COL12A1, ARHGAP30, RYR1, GALNT15, ATP2A1, THY1, LCP1, AMER2, CD53, HK3, MAP1LC3A, SNORD61, MPEG1,
ADCY7, SYK, SLC28A2, LAT2, PAG1, MX2, MYH3, FCGR2B, CD300LD, IL6ST, SPATA13, FCGR2A, FHL3, KDELR2, PLIN4, IFITM3, SLC6A9, SNCA, CXCL10, FYRD1, CYBA, PKD1L2, AMER1, STEAP4, PFKFB3,
SLC45A4, PYGL, CLTC, TIMD4, GDA, RAB20, MAN1C1, RAC2, PI15, GRHL3, GLIPR2, UBA7, LUM, IFI44, SNX20, GZMB, OLR1, CCR1, CD300A, RUNX1, CMPK2, IL10RB, TMEM86A, CGN, CCR3,
SLC1A3, ARHGDIB, GSTA3, JPH3, HOXD13, SELE, CD37, PTPRC, CMYA5, POFUT2, GREM2, SNX3, UGGT2, C4B_2, TMEM156, GBP4, NEK6, ADGB, CLEC4D, ART3, SLIT2, GABARAP, C5AR2, IL7R, SLC11A1,
ENTHD1, RNF149, TLR3, ORM2, PLAC8, CERS6, FGD3, CORO1A, CD244, RPL3L, PLAUR, FGR, USP41P, FMNL1, PRCP, ESD, CCL4, KLK7, IQSEC1, LRRC30, STMN2, SDCBP, AICDA, PLXNC1, PYGM,
DGKG, CDK20, NFATC4, STAB1, CASZ1, DIO2, PLA2G7, TPM4, DMXL2, C1RL, GSTA1, IFIT1, CSF2RA, IFIT1B, CHL1, ELK3, SNAI1, TGFBR1, CCL3, NFIX, CKM, LY6E, HIF1A, CSF1R, MSN,
ARHGAP9, PPP1R3B, THBS1, TNFSF14, CD52, OSGIN1, DUOX2, PTX3, SPTB, GBP2, CCL18, NCF4, MXD1, PICALM, PILRB, ANTXR2, LHFPL2, CRABP1, CLEC7A, IL17RA, ADAM12, GSTA2, MYLK2, GAS2L3, CTSS,
BIN2, MRC1, TLR4, HELZ2, RUNX3, CD14, PSMB8, COL8A1, CXCR2, NCEH1, SPATC1, VGLL2, NINJ1, GNPTAB, PRR5L, OGFR, FBN1, FAM217B, CD200R1, PNPLA7, FXYD5, GALNS, CSF2RB, C2, SMOX,
LITAF, SNAP23, WDFY4, CDK17, MCEMP1, STAT1, DPYSL3, CYP26B1, ENTPD1, BASP1, SLPI, IFIT2, CCL5, GYS1, LMOD2, IFIH1, BTK, ISG15, PDPN, GLA, PTPN6, CLEC11A, STX11, PLEK, IL2RG,
MAP4K1, MYOM1, GPR132, PTAFR, NFKBIE, SORCS2, RNF114, GNAI2, TRIM21, DAB2, NABP1, TPD52, PIK3AP1, TNK2, PLEKHA4, PLEKHO2, APBB1IP, HAVCR2, NLRP12, MYO1F, IL1RN, IFI35, IL12RB1, SBNO2, SELL,
IFITM1, IRF9, ARG2, ALOX5AP, NLRC5, TOP2A, PDGFC, CYTIP, SH2B2, VAV1, PSMB9, IGF1, SOD3, TDRD7, FAM111A, AXL, OSTF1, LIPA, C4A, LGALS9, APAF1, SORL1, FBXO39, GSDMC, LGALS3BP,
TRPV2, FERMT3, LGMN, SLC13A3, IL10RA, PERM1, ACTR3, SELPLG, NCF2, IRAK4, SNX18, CCDC146, CXCR4, LAPTM5, CPXM1, IKZF1, LYST, TNFRSF1B, ATP8B4, CIMAP1D, EFEMP2, ALDH1A2, ADAM8, B3GNT5, PLEKHA7,
CD93, CD84, S100A8, KCNJ18, CREM, SH3BP2, PIK3CG, KLF15, GBP3, IL33, CNN2, JPH2, PDE4DIP, PIWIL2, CCDC88B, SIGLEC6, CD44, SH3BGRL, MARCKSL1, CNR2, RSAD2, TAP1, SEMA4D, CCL24, CCL4L1,
RAB8B, TIMP1, MYOZ1, KCNA3, CXCL2, LYN, DENND4A, GSR, ORAI2, SKAP2, TOR3A, STAT2, LAMC3, ZNFX1, CD300LF, MMP13, GPM6B, PLCB1, NCKAP1L, APOD, CXCL5, FILIP1, EMILIN2, ITGAX, MYH7,
HCAR2, AGRN, ARHGAP26, MYH1, LY9, NFE2, MYH13, SLC2A14, SOAT2, FBLIM1, GPR146, PLOD2, IL1R1, TARM1, G0S2, TLR6, MAN2B1, APLNR, CCL3L3, GFPT1, TALDO1, CLCA1, GADD45B, MEFV, LACC1,
TRAF1, JAK3, IFNAR2, APOBEC1, ADAMTS5, MARCKS, TBKBP1, TREML2, MGAM, NRROS, CTSB, C4B, ELOVL3, ENTPD3, AGTPBP1, SH2D3C, SIRPA, BEST1, TREML4, APOBR, IGSF6, RCN3, CCL2, ATP2B1, COTL1,
ATP1A2, RNASEL, B4GALT5, IFI30, SLC43A3, MALT1, TCAP, TREM1, DDX60, ACTB, IFIT3, ATP1A3, CCR2, RHOH, FGF6, CXCL9, HCLS1, THEMIS2, CCRL2, CD80, ITGAL, ANGPTL7, CCDC126, NEU1, SGMS2,
CELSR3, TRAFD1, CD300LB, DENND1C, GSAP, LGALS9B, FCGR2C, PFKM, MX1, LMNB1, SV2B, CAMK2N1, ADAMTS4, HAUS8, PPT1, CLEC5A, EMB, LTBP1, SLC38A1, BCL9L, FNIP2, GMFG, INPP5D, SLC2A6, PML,
COL15A1, TNFSF10, PSMB10, OLFM4, RBMS3, OSBPL8, XAF1, DOCK2, TRPM4, CLEC4E, F13A1, NPR1, MYBPC1, NLRP3, CXCL1, DHX58, PARP9, DRAM1, ABR, JAK2, HTR7, CD68, GPR141, MOV10, GSTA5,
F10, CDH23, ANKRD9, GBP1, SNTB2, ORM1, FGFR3, CTSC, IQGAP1, SP140, CD163, TAPBP, CYP27A1, PARP12, NAPSA, DNASE1L2, EFHD2, FEM1C, FPR1, SRL, ST8SIA4, HRC, TNC, CYP7B1, ASB16,
HCAR3, CSF1, CD177, ITGB7, LGALS1, CD101, TRIM54, OBSCN, LRRC8D, EPS8, SMIM3, PADI4, CHST11, GAPT, SDCBP2, REEP4, SLC7A11, ATG7, ARID5A, MSRB1, ADAR, AOX1, S1PR3, S100A9, FLT3,
APOC2, GLIPR1, P4HA3, NEURL3, SPATS2L, PLCB2, GALNT10, ST3GAL4, MMP3, CXCL13, RAB44, USP18, TAP2, CASS4, SAMSN1, WIPF1, APOL6, SCARA5, CYTH4, OSM, F5, GZMH, AIDA, NRP1, GNPDA1,
RNF39, DOCK10, TOR1AIP1, IL18RAP, XDH, CLN3, BCL2L11, SPP1, KLK9, KCNAB2, MCTP1, TOR1AIP2, ARHGAP15, PSME1, TRPM2, CCR5, ZC3H12D, SLC26A11, SLC15A3, CSF3R, CTSZ, AP2A2, FBXL5, PID1, ITGAM,
IRAK2, IPCEF1, HAP1, MLIP, IL22RA2, ITGB2, JPH1, CFP, TUBA1A, DTX3L, SLC16A2, SLC2A3, TMEM8B, OLFM1, FCER1G, CFL1, SOCS3, BARX2, GPSM3, NFKBID, PLAU, MLKL, SLC2A4, ZEB2, IL1R2,
FES, CCL4L2, SNTA1, ARHGAP25, PTK2B, RILPL2, PSTPIP1, GPR35, CST6, COL27A1, TNNI2, PLSCR1, TTYH1, PRKCB, NPL, PTGER2, RASGRP4, TNFRSF13B, LST1, PHKA2, MFSD1, GBP7, SEMA6D, PTPRE, CCL3L1,
CXCL6, C5AR1, CXCL3, IFNAR1, VCAN, RNF213, PIK3CD, KCNJ12, PCSK5, TYROBP, HERC6, PSAP, CARD9, SMCHD1
